# RAX (retina and anterior neural fold homeobox)

Organism: Homo sapiens
Source: ChEA3 tissue library, cervix
Content: genes co-expressed with the factor in samples of this tissue

Co-expressed genes (300):
TRBV4-2, OR4D5, TRDV3, TRAJ9, SIGLEC7, TRAJ22, RP11-460E7.9, TRAJ11, TRAJ1, WBP1LP1, CTD-3187F8.15, VN1R35P, TRBV9, TRAV20, RP11-46P12.1, MRPS21P8, TRAV36DV7, CST9, AC006160.8, CTD-2057J6.1, MTND2P22, HMGN3P1, TRBV6-2, CTD-2151A2.2, TRAJ24,
RP11-397G17.1, OR6C5P, RP11-159H10.4, AC062022.1, RNFT1P2, IGLV8OR8-1, NDUFB8P1, TRAJ31, SNRPGP6, TRAV2, RP11-707O23.5, XXBAC-BPG248L24.10, TRAJ3, TRAJ17, MICC, TRAV13-1, TRAJ21, RP11-56P9.11, RP11-45H22.2, TRAV8-2, TRBV24-1, TRAJ34, TRAJ23, BMP7, TDRD15,
TRBV19, TRAJ4, TRAJ51, OR10G1P, CBX1P5, BNIP3P30, TRBV10-1, IGHV1OR15-3, RP11-399K21.5, AC079448.1, IGKV1-32, IGLJ1, MAPRE1P3, RP5-884C9.3, AC006499.6, TRAV23DV6, DSG4, TRBV7-7, CTB-23I7.3, IGHV1-14, TRBV3-1, TRBV10-2, TRAJ39, PCSK5, TRAJ35,
AC004004.2, AC009286.1, TAAR9, LINC02694, DYNLL1P6, RP11-803A13.1, IGHV3OR16-15, TRBV15, CAPN14, MTCO2P4, CTD-2218K11.3, NPBWR2, SPACA5B, TRBV28, OR4K4P, CTD-2593A12.2, RP11-467I20.4, OR2AK2, TRBV3-2, IGKV4-1, TRAJ29, HIVEP3, GPR174, TRBV4-3, NUP210P1,
FECHP1, PGLYRP4, BARHL2, TRBJ1-2, IGHV3-20, RP11-490P13.2, TRBJ2-5, MYO3A, IGFL1, IGHV3-79, OR2M7, TRBV4-1, RP4-743O11.1, CST9L, RP11-295P22.4, RPL21P108, BCAP31P2, RP11-384L8.2, CEL, IGLV3-9, CH17-212P11.8, AC006499.3, RHOT1P2, PRPS1P1, RP11-666A20.3,
CTB-47B8.4, GLULP6, GU182353.1, RP11-281B1.2, LRRC34P1, CLDN3, MTND4LP16, DNM1P24, RP11-1223D19.6, B3GNTL1P2, TRAV3, SLCO2B1, IGHV7-27, TRAJ49, OR9M1P, OR5AL1, BNIP3P32, AC136616.1, MUC20P1, KRT32, OR4D7P, IGHM, IGKV1D-35, AC084290.2, TRAJ40,
GARS1P1, NECTIN4, PSD4, RP11-75L1.6, KRTAP4-11, RAC1P6, RP11-421B23.2, VN2R9P, TRAJ6, PDCL2P1, ZNF863P, IGHD3-3, TRAV12-2, AC011513.3, HMGA1P5, TRAV16, TIFAB, RP11-361A23.1, RP11-1223D19.5, CYCSP44, RP11-126O22.4, BET1P1, RP1-81D8.4, CALML5, CTD-2509G16.1,
TRAJ25, TOMM22P6, AC133141.1, CSF2RBP1, TRAV38-1, FTHL17, AC113618.2, IGHJ2P, TRIM64C, BCAP31P1, RP11-404K5.3, TRAJ20, USP17L8, VTI1BP3, IGHV5-78, KB-1073A2.1, RPL39P28, ALPK3, IGHV3-29, OR7E97P, IRX2-DT, TRAV35, FRG2HP, KRT35, MARK2P15,
IGHV3-36, TRAV22, IGKV3D-7, USP17L16P, PRAMEF22, RP11-745K9.2, RP11-44F14.4, TRBV6-7, CIITA, RP11-678G14.6, SPANXN2, TRBJ2-2, RAB28P4, DDX39BP1, TRAV5, CD82, RP11-472F21.1, PGLYRP3, BCO1, CH507-236L23.4, MRPS31P1, GS1-541M1.2, IGKV1D-39, IGKV1OR2-2, IGHJ1,
REXO1L12P, CEACAM6, AC003973.1, HNRNPDLP3, IGHJ1P, IGLV3-7, IGLV5-37, RPL36P1, TRBV16, ZNF965P, TRAV24, FER1L4, TRAJ5, AC008984.7, AC011155.1, OR2T11, OR4A10P, OR6N1, RP11-405P11.1, RP11-508N22.11, RP11-805L22.1, RP5-1014O16.1, C6orf132, USP17L4, RIOK3P1,
RP5-1128N12.2, GEMIN8P2, IGHV2-70, HINT2P1, TRBJ2-3, SDAD1P3, RP11-384D10.1, LGALS7B, OR4M1, TRAJ47, RP11-795J1.2, RP3-492P14.2, IGLV3-6, OR2H4P, KRTAP5-3, AC136616.3, SIPA1L3, CECR2, NME1P1, OR13C1P, TRBV2, IGHV3-72, RP11-313I2.10, TRAV17, RPL9P33,
CYCSP23, TRBV5-5, KRTAP10-1, SNX3P1X, LLNLF-18A12.1, TRAJ46, RP11-737G21.1, OR52A1, CHAT, TRAJ8, SFTPA3P, TRBV5-6, KRT33A, TRBV6-6, XAGE1A, UNC93A, AC009500.2, RP4-654C18.1, TMCC1P1, ADAM8, RP11-716D19.1, TMEM278, ERBB3, RAF1P1, TRBJ1-6
